Organism: Xenopus tropicalis
Source: Alliance of Genome Resources disease annotations
Evidence codes: IEA electronic annotation

Associated genes (1):
- rps23 (ribosomal protein S23): implicated via orthology, IEA based on RPS23 (Hsa), RpS23 (Dme)

Disease: brachycephaly, trichomegaly, and developmental delay
A syndrome characterized by brachycephaly, trichomegaly, and developmental delay, without anemia, that has material basis in heterozygous mutation in the RPS23 gene on chromosome 5q14.
Identifier: DOID:0070415
Synonyms: BTDD; Macinnes syndrome; MCINS
Parent terms: is a autosomal dominant disease; is a intellectual disability; is a syndrome; is a craniosynostosis; is a hair disease; is a Facies; is a Developmental Disabilities
